Recurrent depression
Homo sapiens, DisGeNET, all sources

UMLS: C0221480
Class: Mental or Behavioral Dysfunction

Score 0.3 or more (9):
- SLC6A4 (solute carrier family 6 member 4)
- DRD1 (dopamine receptor D1)
- DRD2 (dopamine receptor D2)
- TOR1A (torsin family 1 member A)
- S100B (S100 calcium binding protein B)
- SLC6A2 (solute carrier family 6 member 2)
- TH (tyrosine hydroxylase)
- SLC5A7 (solute carrier family 5 member 7)
- DRD3 (dopamine receptor D3)

Score below 0.1, mostly text-mined (10):
DISC1, OPN1SW, CR1, ACE, DIO2, ELK3, EPHB1, FABP2, IL1B, ATF7IP
